# Restless legs syndrome susceptibility to 2

Organism: Homo sapiens
Source: Enrichr library Rare Diseases AutoRIF Gene Lists
Set type: genes associated with a disease
Resource: https://amp.pharm.mssm.edu/geneshot/

Genes (53):
- ALAS2 (5'-aminolevulinate synthase 2)
- AURKA (aurora kinase A)
- AUTS2 (activator of transcription and developmental regulator AUTS2)
- BORA (BORA aurora kinase A activator)
- BTBD9 (BTB domain containing 9)
- C9orf72 (C9orf72-SMCR8 complex subunit)
- CHKB (choline kinase beta)
- CNTNAP2 (contactin associated protein 2)
- CPT1B (carnitine palmitoyltransferase 1B)
- CXCL12 (C-X-C motif chemokine ligand 12)
- DRD1 (dopamine receptor D1)
- DRD2 (dopamine receptor D2)
- DRD3 (dopamine receptor D3)
- DRD4 (dopamine receptor D4)
- EPCAM (epithelial cell adhesion molecule)
- F2 (coagulation factor II, thrombin)
- F3 (coagulation factor III, tissue factor)
- GRM5 (glutamate metabotropic receptor 5)
- HBB (hemoglobin subunit beta)
- HFE (homeostatic iron regulator)
- HTT (huntingtin)
- IL17A (interleukin 17A)
- IL17C (interleukin 17C)
- IL1B (interleukin 1 beta)
- IMMP2L (inner mitochondrial membrane peptidase subunit 2)
- KARS1 (lysyl-tRNA synthetase 1)
- KATNAL2 (katanin catalytic subunit A1 like 2)
- LRRK2 (leucine rich repeat kinase 2)
- MAOA (monoamine oxidase A)
- MAOB (monoamine oxidase B)
- MAP2K5 (mitogen-activated protein kinase kinase 5)
- MBP (myelin basic protein)
- MEIS1 (Meis homeobox 1)
- MPG (N-methylpurine DNA glycosylase)
- MPHOSPH6 (M-phase phosphoprotein 6)
- NOS1 (nitric oxide synthase 1)
- NOS2 (nitric oxide synthase 2)
- NPL (N-acetylneuraminate pyruvate lyase)
- NTS (neurotensin)
- PRKN (parkin RBR E3 ubiquitin protein ligase)
- PRL (prolactin)
- PTEN (phosphatase and tensin homolog)
- PTPRD (protein tyrosine phosphatase receptor type D)
- RSAD2 (radical S-adenosyl methionine domain containing 2)
- SKOR1 (SKI family transcriptional corepressor 1)
- SLC1A2 (solute carrier family 1 member 2)
- SOX2 (SRY-box transcription factor 2)
- SRC (SRC proto-oncogene, non-receptor tyrosine kinase)
- TEF (TEF transcription factor, PAR bZIP family member)
- TFRC (transferrin receptor)
- TG (thyroglobulin)
- TOX3 (TOX high mobility group box family member 3)
- UTRN (utrophin)
